Organism: Homo sapiens
Source: Harmonizome dataset HuGE Navigator Gene-Phenotype Associations
Set type: phenotype
Association: gene-phenotype associations by automated GWAS curation
Measurement: genetic association by text-mining

Genes (13):
- CYP3A4 (cytochrome P450 family 3 subfamily A member 4)
- CYP1A1 (cytochrome P450 family 1 subfamily A member 1)
- GSTP1 (glutathione S-transferase pi 1)
- CYP1B1 (cytochrome P450 family 1 subfamily B member 1)
- CYP3A5 (cytochrome P450 family 3 subfamily A member 5)
- NQO1 (NAD(P)H quinone dehydrogenase 1)
- GSTT1 (glutathione S-transferase theta 1)
- UGT2B7 (UDP glucuronosyltransferase family 2 member B7)
- TP53 (tumor protein p53)
- GNAS (GNAS complex locus)
- COMT (catechol-O-methyltransferase)
- CYP1A2 (cytochrome P450 family 1 subfamily A member 2)
- GSTM1 (glutathione S-transferase mu 1)

Gene set: Adenoma, Liver Cell
